Disease: Conduct Disorder
Species: Homo sapiens
Database: DisGeNET, all sources
UMLS: C0149654
Class: Mental or Behavioral Dysfunction

Score 0.1 to 0.3 (4):
- MAOA (monoamine oxidase A)
- PDE10A (phosphodiesterase 10A)
- C1QTNF7 (C1q and TNF related 7)
- C1QTNF7-AS1 (C1QTNF7 antisense RNA 1)

Score below 0.1, mostly text-mined (30):
SLC6A4, COMT, SLC6A3, OSR1, DRD2, GABRA2, ALDH2, ARSD, NR3C1, OXTR, ADAM10, AR, AVPR1A, BDNF, BST2, CAMK2A, DBH, DRD4, DRD5, EFNA5, EXT1, FGD1, GLDC, HTR1B, FOXK2,
MAOB, KITLG, OPRD1, OXT, ROBO2
